# Coronary arteries congenital malformation

Organism: Homo sapiens
Source: Enrichr library Rare Diseases AutoRIF ARCHS4 Predictions
Set type: genes associated with a disease
Resource: https://amp.pharm.mssm.edu/geneshot/

Genes (200):
SEC61A1, TRAM2, FAM120A, ABCC1, WDR81, GNS, CLPTM1, PLXNB2, KIAA2013, C1R, LAMB1, ARHGEF11, MMP14, RRAS, SERPINH1, RAB35, SKI, TLN1, ANO6, IL13RA1, TIMP2, SBNO2, SH3PXD2A, ADGRA2, SNX9,
BLTP2, NECTIN2, SPSB1, EHD2, TMEM127, OGFR, SLC38A10, DNM2, CD151, C1S, CHPF, RRBP1, ITGB5, POR, ATRN, SORBS3, OSMR, EPHX1, MXRA8, LASP1, LAMB2, CHMP4B, PIEZO1, ZC3H7B, RUSF1,
MINK1, HDLBP, CYB5R3, CHPF2, C3, C1RL, TNFRSF1A, APLP2, SZRD1, SDF4, CENPB, FN1, MRC2, INF2, CAPNS1, CAVIN1, KIRREL1, GRN, TAOK2, TBC1D2B, SLC16A3, GAA, BOK, GPR107, TJP2,
RAB5C, KDM5C, CTDSP1, FLII, COL18A1, EVC, GLUD1, CNOT12, NOP9, INPPL1, TMEM63B, SHC1, ADAM9, ALDH4A1, TFE3, PLCB3, ISY1-RAB43, HEG1, NOMO1, PC, NOMO2, FURIN, CALR, SLC39A7, MOGS,
MGAT1, LAMC1, ANKRD52, IGF2R, TNS3, TPD52L2, AKT1, ABCD1, NID1, SUPT6H, SLC4A2, PVR, TMBIM1, EIF4G1, LAMP1, CRTAP, FKBP10, SCAF1, CDC42BPB, TSPAN9, ACTN4, LRP1, TBC1D9B, SMG5, MYH9,
RXRA, ABL1, LRRC59, PACSIN2, CLUH, WDR1, DLST, FLNA, SLC39A14, MYOF, EFEMP2, SNX33, SURF4, ACO1, ECE1, NCOR2, PHRF1, MAPKAPK2, CD81, EPAS1, UPF1, MGAT4B, GALNT2, TM9SF4, FNDC3B,
CTNNA1, NUCB1, FOSL2, PXDC1, TMEM214, NIBAN2, C4A, CKAP4, OAF, ITGB1, LRP5, PLXND1, NFE2L1, EXT1, H6PD, GANAB, ATXN7L3, SEPTIN9, AKT1S1, ACTN1, RAB11FIP5, GRINA, ZSWIM8, P4HB, NAGLU,
UBE2Z, LRP10, KIF1C, TSPAN4, NDST1, POFUT2, APH1A, LMNA, TGFBR2, PLOD1, TGOLN2, CYFIP1, CDC42EP1, KHNYN, TPM4, ERF, ERGIC1, PNPLA6, PLEKHM2, ANXA11, ACIN1, ZDHHC5, SLC12A4, CERS2, MYO1C
